Organism: Homo sapiens
Source: miEAA, MNDR precursor

microRNAs (379):
hsa-let-7e hsa-let-7g hsa-mir-100 hsa-mir-106a hsa-mir-106b hsa-mir-10a hsa-mir-10b hsa-mir-1179 hsa-mir-1180 hsa-mir-1181 hsa-mir-1183 hsa-mir-1202 hsa-mir-1207 hsa-mir-122 hsa-mir-1224 hsa-mir-1227 hsa-mir-1228 hsa-mir-1229 hsa-mir-1231 hsa-mir-1234 hsa-mir-1236 hsa-mir-1245a hsa-mir-1245b hsa-mir-1247 hsa-mir-1249
hsa-mir-1256 hsa-mir-1258 hsa-mir-126 hsa-mir-1266 hsa-mir-127 hsa-mir-1271 hsa-mir-1273c hsa-mir-1275 hsa-mir-1286 hsa-mir-1287 hsa-mir-1290 hsa-mir-1293 hsa-mir-1296 hsa-mir-1297 hsa-mir-1299 hsa-mir-1301 hsa-mir-1303 hsa-mir-1305 hsa-mir-130a hsa-mir-130b hsa-mir-1322 hsa-mir-1323 hsa-mir-134 hsa-mir-135b hsa-mir-136
hsa-mir-139 hsa-mir-140 hsa-mir-141 hsa-mir-142 hsa-mir-143 hsa-mir-144 hsa-mir-145 hsa-mir-1469 hsa-mir-146b hsa-mir-1471 hsa-mir-147a hsa-mir-147b hsa-mir-148a hsa-mir-148b hsa-mir-149 hsa-mir-150 hsa-mir-151a hsa-mir-152 hsa-mir-154 hsa-mir-15b hsa-mir-17 hsa-mir-181c hsa-mir-181d hsa-mir-182 hsa-mir-1827
hsa-mir-183 hsa-mir-184 hsa-mir-185 hsa-mir-186 hsa-mir-187 hsa-mir-188 hsa-mir-18b hsa-mir-1909 hsa-mir-190a hsa-mir-190b hsa-mir-191 hsa-mir-1915 hsa-mir-192 hsa-mir-193a hsa-mir-193b hsa-mir-195 hsa-mir-196b hsa-mir-197 hsa-mir-199b hsa-mir-200a hsa-mir-200b hsa-mir-200c hsa-mir-202 hsa-mir-204 hsa-mir-205
hsa-mir-206 hsa-mir-208a hsa-mir-208b hsa-mir-20a hsa-mir-20b hsa-mir-21 hsa-mir-210 hsa-mir-211 hsa-mir-2110 hsa-mir-212 hsa-mir-214 hsa-mir-215 hsa-mir-216a hsa-mir-216b hsa-mir-217 hsa-mir-221 hsa-mir-222 hsa-mir-224 hsa-mir-2355 hsa-mir-23a hsa-mir-23b hsa-mir-25 hsa-mir-26b hsa-mir-27a hsa-mir-27b
hsa-mir-28 hsa-mir-2861 hsa-mir-296 hsa-mir-297 hsa-mir-298 hsa-mir-299 hsa-mir-29a hsa-mir-29c hsa-mir-300 hsa-mir-301a hsa-mir-301b hsa-mir-302a hsa-mir-302b hsa-mir-302c hsa-mir-302d hsa-mir-302e hsa-mir-302f hsa-mir-30a hsa-mir-30b hsa-mir-30d hsa-mir-30e hsa-mir-31 hsa-mir-3148 hsa-mir-3151 hsa-mir-3186
hsa-mir-3196 hsa-mir-32 hsa-mir-320e hsa-mir-323a hsa-mir-323b hsa-mir-324 hsa-mir-325 hsa-mir-328 hsa-mir-330 hsa-mir-331 hsa-mir-335 hsa-mir-337 hsa-mir-338 hsa-mir-339 hsa-mir-33a hsa-mir-33b hsa-mir-340 hsa-mir-342 hsa-mir-345 hsa-mir-34b hsa-mir-34c hsa-mir-361 hsa-mir-362 hsa-mir-365a hsa-mir-365b
hsa-mir-367 hsa-mir-369 hsa-mir-370 hsa-mir-371a hsa-mir-372 hsa-mir-373 hsa-mir-374a hsa-mir-374b hsa-mir-375 hsa-mir-376b hsa-mir-376c hsa-mir-377 hsa-mir-378a hsa-mir-378b hsa-mir-378e hsa-mir-378f hsa-mir-378g hsa-mir-378h hsa-mir-378i hsa-mir-379 hsa-mir-381 hsa-mir-382 hsa-mir-383 hsa-mir-384 hsa-mir-3940
hsa-mir-409 hsa-mir-410 hsa-mir-411 hsa-mir-422a hsa-mir-423 hsa-mir-424 hsa-mir-425 hsa-mir-4257 hsa-mir-429 hsa-mir-4306 hsa-mir-431 hsa-mir-432 hsa-mir-433 hsa-mir-448 hsa-mir-449a hsa-mir-449b hsa-mir-449c hsa-mir-450b hsa-mir-451b hsa-mir-452 hsa-mir-454 hsa-mir-455 hsa-mir-483 hsa-mir-485 hsa-mir-487a
hsa-mir-487b hsa-mir-488 hsa-mir-489 hsa-mir-490 hsa-mir-491 hsa-mir-492 hsa-mir-493 hsa-mir-494 hsa-mir-495 hsa-mir-497 hsa-mir-499b hsa-mir-500a hsa-mir-500b hsa-mir-501 hsa-mir-502 hsa-mir-503 hsa-mir-504 hsa-mir-505 hsa-mir-506 hsa-mir-508 hsa-mir-510 hsa-mir-511 hsa-mir-513b hsa-mir-513c hsa-mir-517a
hsa-mir-517c hsa-mir-518b hsa-mir-518c hsa-mir-518e hsa-mir-518f hsa-mir-519b hsa-mir-519c hsa-mir-519d hsa-mir-519e hsa-mir-520a hsa-mir-520b hsa-mir-520c hsa-mir-520d hsa-mir-520e hsa-mir-520f hsa-mir-520g hsa-mir-520h hsa-mir-522 hsa-mir-523 hsa-mir-524 hsa-mir-525 hsa-mir-526b hsa-mir-527 hsa-mir-532 hsa-mir-539
hsa-mir-542 hsa-mir-544a hsa-mir-544b hsa-mir-545 hsa-mir-548b hsa-mir-548c hsa-mir-551a hsa-mir-552 hsa-mir-561 hsa-mir-564 hsa-mir-567 hsa-mir-569 hsa-mir-570 hsa-mir-571 hsa-mir-572 hsa-mir-574 hsa-mir-575 hsa-mir-577 hsa-mir-582 hsa-mir-583 hsa-mir-584 hsa-mir-589 hsa-mir-590 hsa-mir-591 hsa-mir-592
hsa-mir-593 hsa-mir-596 hsa-mir-598 hsa-mir-599 hsa-mir-600 hsa-mir-601 hsa-mir-602 hsa-mir-603 hsa-mir-605 hsa-mir-608 hsa-mir-610 hsa-mir-612 hsa-mir-614 hsa-mir-615 hsa-mir-616 hsa-mir-617 hsa-mir-619 hsa-mir-621 hsa-mir-622 hsa-mir-624 hsa-mir-625 hsa-mir-627 hsa-mir-628 hsa-mir-629 hsa-mir-630
hsa-mir-632 hsa-mir-633 hsa-mir-635 hsa-mir-636 hsa-mir-637 hsa-mir-638 hsa-mir-640 hsa-mir-641 hsa-mir-642a hsa-mir-642b hsa-mir-646 hsa-mir-647 hsa-mir-648 hsa-mir-650 hsa-mir-652 hsa-mir-654 hsa-mir-655 hsa-mir-657 hsa-mir-658 hsa-mir-659 hsa-mir-660 hsa-mir-661 hsa-mir-662 hsa-mir-663a hsa-mir-663b
hsa-mir-668 hsa-mir-671 hsa-mir-675 hsa-mir-708 hsa-mir-711 hsa-mir-718 hsa-mir-744 hsa-mir-758 hsa-mir-760 hsa-mir-765 hsa-mir-766 hsa-mir-767 hsa-mir-769 hsa-mir-873 hsa-mir-874 hsa-mir-885 hsa-mir-922 hsa-mir-92b hsa-mir-93 hsa-mir-933 hsa-mir-935 hsa-mir-938 hsa-mir-942 hsa-mir-944 hsa-mir-95
hsa-mir-96 hsa-mir-98 hsa-mir-99a hsa-mir-99b

microRNA set: Arthritis rheumatoid
